GO term: negative regulation of mitochondrial DNA replication
Species: Rattus norvegicus
Database: Gene Ontology annotations
Description: Any process that decreases the rate, frequency or extent of the process in which new strands of DNA are synthesized in the mitochondrion.
Identifier: GO:0090298
Parent terms: is a regulation of mitochondrial DNA replication; is a negative regulation of mitochondrial DNA metabolic process; is a negative regulation of DNA-templated DNA replication
Regulates: negatively regulates mitochondrial DNA replication
Aspect: biological process
Evidence codes: IEA electronic annotation; IMP mutant phenotype; ISO sequence orthology

Genes annotated directly (2):
- Atg7 (autophagy related 7): involved in, IMP PMID:23800874
- Lig3 (DNA ligase 3): involved in, IEA; ISO
